# unilateral retinoblastoma

Organism: Homo sapiens
Source: Rat Genome Database disease ontology annotations
Evidence codes: IAGP association of genotype and phenotype

A retinoblastoma that effects only one eye.

Genes annotated directly (1):
- RB1 (RB transcriptional corepressor 1): IAGP from ClinVar PMID:27983729

Identifier: DOID:4651
Parent terms: is a retinoblastoma
